# positive regulation of antral ovarian follicle growth

Organism: Sus scrofa
Source: Gene Ontology annotations
Aspect: biological process
Evidence codes: IEA electronic annotation; ISS sequence or structural similarity

Any process that activates or increases the frequency, rate or extent of antral ovarian follicle growth.

Genes annotated directly (1):
- ZP3 (zona pellucida glycoprotein 3): involved in, IEA; ISS

Identifier: GO:2000388
Parent terms: is a positive regulation of developmental growth; is a positive regulation of reproductive process; is a regulation of antral ovarian follicle growth
Regulates: positively regulates antral ovarian follicle growth
